Gene list: PMC2270353__F4
Species: Homo sapiens
Database: Harmonizome dataset PFOCR Pathway Figure Associations 2023
Description: NPTX2 pathway obtained by means of the Resnet 5.0 eukaryotic database of molecular interactions (Ariadne) overlayed with microarray expression values (Pathway Figure Optical Character Recognition, )
Study: PMC2270353
Link: https://pfocr.wikipathways.org/figures/PMC2270353__F4.html
Set type: pathway

Genes (7):
- GRIA1 (glutamate ionotropic receptor AMPA type subunit 1)
- GRIA2 (glutamate ionotropic receptor AMPA type subunit 2)
- GRIA3 (glutamate ionotropic receptor AMPA type subunit 3)
- GRIA4 (glutamate ionotropic receptor AMPA type subunit 4)
- NPTX1 (neuronal pentraxin 1)
- NPTX2 (neuronal pentraxin 2)
- NPTXR (neuronal pentraxin receptor)
